sialyltransferase activity
Danio rerio, Gene Ontology annotations

Catalysis of the transfer of sialic acid to an acceptor molecule, typically the terminal portions of the sialylated glycolipids (gangliosides) or to the N- or O-linked sugar chains of glycoproteins.

Identifier: GO:0008373
Parent terms: is a glycosyltransferase activity
Child terms with annotated genes: alpha-N-acetylgalactosaminide alpha-2,6-sialyltransferase activity (5); alpha-N-acetylneuraminate alpha-2,8-sialyltransferase activity (4); beta-galactoside alpha-2,6-sialyltransferase activity (2); beta-galactoside (CMP) alpha-2,3-sialyltransferase activity (3); N-acetyllactosaminide alpha-2,3-sialyltransferase activity (2); beta-D-galactosyl-(1->3)-N-acetyl-beta-D-galactosaminide alpha-2,3- sialyltransferase activity (2)
Aspect: molecular function
Evidence codes: IBA biological aspect of ancestor; IEA electronic annotation

Genes annotated directly (2):
- st3gal3a (ST3 beta-galactoside alpha-2,3-sialyltransferase 3a): enables, IEA; IBA
- st3gal3b (ST3 beta-galactoside alpha-2,3-sialyltransferase 3b): enables, IEA; IBA

Genes annotated directly: enables, IEA (16):
st3gal1, st3gal1l, st3gal2, st6gal1, st6gal2a, st6galnac, st6galnac1.1, st6galnac2, st6galnac5a, st6galnac5b, st6galnac6, st8sia1, st8sia5, st8sia6, st8sia7.1, st8sia7.2
